Organism: Xenopus laevis
Source: Alliance of Genome Resources disease annotations
Evidence codes: IEA electronic annotation

Associated genes (2):
- insr.L (insulin receptor L homeolog): implicated via orthology, IEA based on INSR (Hsa)
- insr.S (insulin receptor S homeolog): implicated via orthology, IEA based on INSR (Hsa)

Disease: familial hyperinsulinemic hypoglycemia 5
A hyperinsulinemic hypoglycemia characterized by autosomal dominant inheritance of postprandial hypoglycemia, fasting hyperinsulinemia, and an elevated serum insulin-to-C peptide ratio that has material basis in mutation in the INSR gene on chromosome 19p13.
Identifier: DOID:0070220
Synonyms: HHF5; hyperinsulinemic hypoglycemia due to INSR deficiency; hyperinsulinemic hypoglycemia due to insulin receptor deficiency; hyperinsulinism due to INSR deficiency
Parent terms: is a autosomal dominant disease; is a hyperinsulinemic hypoglycemia
